Organism: Homo sapiens
Source: Human Phenotype Ontology gene annotations

Genes with this phenotype in their diseases (44):
- DUSP6 (dual specificity phosphatase 6): Normosmic congenital hypogonadotropic hypogonadism (ORPHA:432, very frequent); Kallmann syndrome (ORPHA:478, frequent)
- ORC4 (origin recognition complex subunit 4): Meier-Gorlin syndrome 2 (OMIM:613800, 1/1)
- KISS1 (KiSS-1 metastasis suppressor): Normosmic congenital hypogonadotropic hypogonadism (ORPHA:432, very frequent)
- TBX3 (T-box transcription factor 3): ulnar-mammary syndrome (OMIM:181450, 1/1)
- CDT1 (chromatin licensing and DNA replication factor 1): Meier-Gorlin syndrome 4 (OMIM:613804)
- ORC6 (origin recognition complex subunit 6): Meier-Gorlin syndrome 3 (OMIM:613803, 1/1)
- SEMA3A (semaphorin 3A): Kallmann syndrome (ORPHA:478, frequent)
- DCC (DCC netrin 1 receptor): Kallmann syndrome (ORPHA:478, frequent)
- TWIST2 (twist family bHLH transcription factor 2): Ablepharon macrostomia syndrome (ORPHA:920, frequent)
- KISS1R (KISS1 receptor): Normosmic congenital hypogonadotropic hypogonadism (ORPHA:432, very frequent)
- FEZF1 (FEZ family zinc finger 1): Kallmann syndrome (ORPHA:478, frequent)
- FGF8 (fibroblast growth factor 8): Normosmic congenital hypogonadotropic hypogonadism (ORPHA:432, very frequent); Kallmann syndrome (ORPHA:478, frequent)
- GNRHR (gonadotropin releasing hormone receptor): Normosmic congenital hypogonadotropic hypogonadism (ORPHA:432, very frequent)
- ANTXR1 (ANTXR cell adhesion molecule 1): GAPO syndrome (OMIM:230740)
- PROK2 (prokineticin 2): Normosmic congenital hypogonadotropic hypogonadism (ORPHA:432, very frequent); Kallmann syndrome (ORPHA:478, frequent)
- GNRH1 (gonadotropin releasing hormone 1): Normosmic congenital hypogonadotropic hypogonadism (ORPHA:432, very frequent)
- YY1 (YY1 transcription factor): Gabriele-de Vries syndrome (ORPHA:506358, occasional)
- FGF17 (fibroblast growth factor 17): Normosmic congenital hypogonadotropic hypogonadism (ORPHA:432, very frequent); Kallmann syndrome (ORPHA:478, frequent)
- WDR11 (WD repeat domain 11): Normosmic congenital hypogonadotropic hypogonadism (ORPHA:432, very frequent); Kallmann syndrome (ORPHA:478, frequent)
- TAC3 (tachykinin precursor 3): Normosmic congenital hypogonadotropic hypogonadism (ORPHA:432, very frequent)
- POC1A (POC1 centriolar protein A): short stature-onychodysplasia-facial dysmorphism-hypotrichosis syndrome (OMIM:614813, occasional)
- FLRT3 (fibronectin leucine rich transmembrane protein 3): Kallmann syndrome (ORPHA:478, frequent)
- NDNF (neuron derived neurotrophic factor): Kallmann syndrome (ORPHA:478, frequent)
- IKBKG (inhibitor of nuclear factor kappa B kinase regulatory subunit gamma): incontinentia pigmenti (OMIM:308300)
- HS6ST1 (heparan sulfate 6-O-sulfotransferase 1): Normosmic congenital hypogonadotropic hypogonadism (ORPHA:432, very frequent); Kallmann syndrome (ORPHA:478, frequent)
- HESX1 (HESX homeobox 1): Kallmann syndrome (ORPHA:478, frequent)
- NHLH2 (nescient helix-loop-helix 2): Normosmic congenital hypogonadotropic hypogonadism (ORPHA:432, very frequent)
- CHD7 (chromodomain helicase DNA binding protein 7): Normosmic congenital hypogonadotropic hypogonadism (ORPHA:432, very frequent); Kallmann syndrome (ORPHA:478, frequent)
- IL17RD (interleukin 17 receptor D): Kallmann syndrome (ORPHA:478, frequent)
- EFNB1 (ephrin B1): craniofrontonasal syndrome (OMIM:304110)
- PROKR2 (prokineticin receptor 2): Normosmic congenital hypogonadotropic hypogonadism (ORPHA:432, very frequent); Kallmann syndrome (ORPHA:478, frequent)
- NSMF (NMDA receptor synaptonuclear signaling and neuronal migration factor): Normosmic congenital hypogonadotropic hypogonadism (ORPHA:432, very frequent)
- ORC1 (origin recognition complex subunit 1): Meier-Gorlin syndrome 1 (OMIM:224690, 1/1)
- SPRY4 (sprouty RTK signaling antagonist 4): Normosmic congenital hypogonadotropic hypogonadism (ORPHA:432, very frequent); Kallmann syndrome (ORPHA:478, frequent)
- SOX10 (SRY-box transcription factor 10): Kallmann syndrome (ORPHA:478, frequent)
- EMX2 (empty spiracles homeobox 2): Normosmic congenital hypogonadotropic hypogonadism (ORPHA:432, very frequent); Kallmann syndrome (ORPHA:478, frequent)
- TP63 (tumor protein p63): ADULT syndrome (ORPHA:978, frequent); ADULT syndrome (OMIM:103285)
- LEF1 (lymphoid enhancer binding factor 1): Ectodermal dysplasia 17 with or without limb malformations (OMIM:621224, 2/10)
- FGFR1 (fibroblast growth factor receptor 1): Normosmic congenital hypogonadotropic hypogonadism (ORPHA:432, very frequent); Kallmann syndrome (ORPHA:478, frequent)
- CCDC141 (coiled-coil domain containing 141): Kallmann syndrome (ORPHA:478, frequent)
- ANOS1 (anosmin 1): Kallmann syndrome (ORPHA:478, frequent)
- TACR3 (tachykinin receptor 3): Normosmic congenital hypogonadotropic hypogonadism (ORPHA:432, very frequent); Kallmann syndrome (ORPHA:478, frequent)
- ESR1 (estrogen receptor 1): Estrogen resistance syndrome (ORPHA:785, very frequent)
- MAF (MAF bZIP transcription factor): Aymé-Gripp syndrome (ORPHA:1272, occasional)

Further genes annotated to more specific terms (4):
ACTB, FSHB, NIN, USP9X

Phenotype: Breast hypoplasia
Underdevelopment of the breast.
Identifier: HP:0003187
Synonyms: Underdeveloped breasts
Parent terms: is a Aplasia/Hypoplasia of the breasts
Child terms with annotated genes: Unilateral breast hypoplasia (3); Bilateral breast hypoplasia (3)
